mmu-miR-878-3p
Mus musculus, RegNetwork

Targets (243):
Cntd1, Mmadhc, 2510009E07Rik, Ncor1, Pak1, Ptbp2, Zbtb22, Kat7, Strip1, Rph3a, Fst, Cecr2, Hnrnpd, Ms4a3, Slc35f1, Add3, Npy1r, Nipal4, Maged1, Slc68a2, Ptprr, Gm5460, Msh6, Ybx2, Tomm20,
Gdap1, Nudcd1, Paip2, Slc25a22, Atxn7l3b, Gpr63, Dmrtc1c1, Hsd17b11, Crppa, A530095I07Rik, Psma5, Cd244a, Enpp1, Axin2, Dbc1, Hikeshi, Eif6, Gad1, Gm7334, Ephb3, Zpld1, Cops5, Slc17a3, Chn1, Hapstr1,
Ldha, Hivep3, Wfdc6b, Tmem132a, B3galnt2, Aldh1a1, Cxcl13, Pramel39-ps, Cnbp, Erich1, Tle4, Ywhag, Egln2, Chrna7, Tex36, Tmprss11e, Crbn, Fam133b, Cisd1, Atg4c, Arhgap21, Leprotl1, Vat1l, Fcmr, Ablim2,
Bnip2, Lrrc8a, Gap43, Lin28b, Ppp1cc, Foxi1, Snx11, Radx, Saxo6, Ncdn, Slc25a1, Akr1c20, Dlgap1, Eln, Zswim6, Fam98b, Cfap20, Stra6, Ttc5, Mapre2, Taok1, Efr3a, Ap3b1, Amph, Ppp2cb,
Las1l, Cox16, Jarid2, Pfdn4, Atp11a, Wfdc6a, Rab11fip1, Herc2, Sbf2, Tsc22d2, Map1lc3a, Cpxcr1, Inpp4a, Zcchc18, Krtap6-1, Ccdc198, Srp68, Fam135a, Mbd5, Fbn1, Paqr9, Eya1, Tarbp2, Mboat1, Cxcl2,
Vdac3, Cxcl5, Snapc1, BC030336, Chchd2l2, Stx1a, AW209491, AW146154, Acot11, Myoz1, Zhx1, Prkag2, Nxpe3, Larp4, Rnf6, Sirpa, Cnot6, Hnrnpdl, Gsg1l, Hsph1, Top2b, Cdipt, Trpm7, Ptchd1, Olfm1,
Lrrc49, Atp5pf, Gprc5d, Tat, Dip2c, Eepd1, Rdx, Kcnj10, Scaf1, Rexo5, Trim39, Hnf1b, Apoa5, Ublcp1, Flg2, Hoxa2, Idh1, Ace2, Shisa7, Anxa11, Ccn3, Chmp7, Mettl9, Eya2, Dusp2,
Kpna2, Asxl2, Atp5mc3, Hey1, Akap11, Zc3h11a, Gypa, Oser1, Tmpo, Clasp2, Dnajc6, A930018P22Rik, Nipbl, Ppp1r21, Igsf3, Ddx5, Tab2, Mageh1, Mxi1, Gan, Glrb, Mblac2, Gpc3, Wapl, Polr2h,
Epo, Crem, Sec24b, Slc16a13, St6galnac3, Xpot, Pard3, Pawr, Dhrs13, Klhl42, Shb, Mettl8, Ebf2, Adcy9, Chmp5, Igsf5, Dph2, Nipsnap2, Nap1l3, Rgs1, Amigo2, Mef2c, Fmn2, Rnf2, Myof,
Nectin3, Rbm4, Patz1, Peli2, Tnfrsf11a, Sppl3, Zfp292, Atp6v1e2, Erc1, Cst11, Idh3b, Fkbp3, Tnn, Ecscr, Snx3, Arhgef26, Gprc5c, Nrip1
